familial partial lipodystrophy type 2
Caenorhabditis elegans, Alliance of Genome Resources disease annotations

A familial partial lipodystrophy characterized by autosomal dominant inheritance of loss of subcutaneous fat from the limbs and trunk that has material basis in mutation in the LMNA gene on chromosome 1q21.

Identifier: DOID:0070202
Synonyms: Dunnigan syndrome; familial lipodystrophy of limbs and lower trunk; familial partial lipodystrophy Dunnigan type; FPLD2; partial lipodystrophy, Dunnigan
Parent terms: is a familial partial lipodystrophy; is a autosomal dominant disease; is a Laminopathies
Evidence codes: IEA electronic annotation

Associated genes (6):
- ifa-1 (Intermediate filament protein A;Intermediate filament protein ifa-1): implicated via orthology, IEA based on LMNA (Hsa)
- ifa-3 (Intermediate filament protein ifa-3): implicated via orthology, IEA based on LMNA (Hsa)
- lmn-1 (Lamin-1): implicated via orthology, IEA based on LMNA (Hsa), LamC (Dme)
- mua-6 (Intermediate filament protein ifa-2): implicated via orthology, IEA based on LMNA (Hsa)
- ifc-1 (Intermediate filament protein ifc-1): implicated via orthology, IEA based on LMNA (Hsa)
- ifb-2 (Intermediate filament protein ifb-2): implicated via orthology, IEA based on LMNA (Hsa)
